microRNA set: cytoskeleton-nuclear membrane anchor activity (GO:0140444)
Species: Rattus norvegicus
Database: miEAA, GO Annotations indirect mature

microRNAs (1):
rno-miR-290
